# protein-arginine N-methyltransferase activity

Organism: Homo sapiens
Source: Gene Ontology annotations
Aspect: molecular function
Evidence codes: EXP inferred from experiment; IBA biological aspect of ancestor; IDA direct assay; IEA electronic annotation; IMP mutant phenotype; ISS sequence or structural similarity; NAS non-traceable author statement; TAS traceable author statement

Catalysis of the reaction: S-adenosyl-L-methionine + (protein)-arginine = S-adenosyl-L-homocysteine + (protein)-N-methyl-arginine.

Genes annotated directly (10):
- PRMT6 (protein arginine methyltransferase 6): enables, IDA PMID:30420520; TAS; IEA; IBA
- CARM1 (coactivator associated arginine methyltransferase 1): enables, IDA PMID:18495660; TAS; IEA; ISS
- PRMT3 (protein arginine methyltransferase 3): enables, NAS PMID:9642256; TAS; IEA; IBA
- PRMT8 (protein arginine methyltransferase 8): enables, IMP PMID:26876602; IEA
- PRMT1 (protein arginine methyltransferase 1): enables, EXP PMID:18316480; IDA PMID:18495660; IMP PMID:26876602; IDA (part of regulation of BMP signaling pathway; has input SMAD6; directly positively regulates protein sequestering activity) PMID:33667543; 2 more
- PRMT5 (protein arginine methyltransferase 5): enables, IDA PMID:20421892; IDA (has input DRD2) PMID:26554819; IEA
- PRMT9 (protein arginine methyltransferase 9): enables, IMP PMID:25737013; IDA PMID:25979344; IEA; IBA
- FBXO11 (F-box protein 11): enables, IDA PMID:16487488
- PRMT7 (protein arginine methyltransferase 7): enables, IEA; IBA
- PRMT2 (protein arginine methyltransferase 2): enables, IEA; ISS; IBA

Further genes annotated to more specific terms (2):
METTL23, NDUFAF7

Identifier: GO:0016274
Synonyms: PRMT activity
Parent terms: is a protein methyltransferase activity; is a arginine N-methyltransferase activity
Child terms with annotated genes: protein-arginine omega-N monomethyltransferase activity (5); protein-arginine omega-N asymmetric methyltransferase activity (7); protein-arginine omega-N symmetric methyltransferase activity (4); histone H3R17 methyltransferase activity (2); histone H4R3 methyltransferase activity (5); histone H3R2 methyltransferase activity (2); histone H2AR3 methyltransferase activity (1); histone H3R8 methyltransferase activity (1)
